BL7063 (CHUK)
Homo sapiens, Harmonizome dataset NURSA Protein Complexes

Set type: protein complex
Association: protein-protein complex associations by identification of protein in complex recovered using IP-MS
Measurement: protein complex by immuno-precipitation followed by mass spectrometry

Genes (135):
- AAR2 (AAR2 splicing factor)
- ACTG1 (actin gamma 1)
- ACTG2 (actin gamma 2, smooth muscle)
- ARHGEF18 (Rho/Rac guanine nucleotide exchange factor 18)
- ARHGEF2 (Rho/Rac guanine nucleotide exchange factor 2)
- ARMC7 (armadillo repeat containing 7)
- C4B (complement C4B (Chido/Rodgers blood group))
- CCAR2 (cell cycle and apoptosis regulator 2)
- CCDC120 (coiled-coil domain containing 120)
- CCT3 (chaperonin containing TCP1 subunit 3)
- CDC42BPA (CDC42 binding protein kinase alpha)
- CEP290 (centrosomal protein 290)
- CLASP2 (cytoplasmic linker associated protein 2)
- CLINT1 (clathrin interactor 1)
- CLIP1 (CAP-Gly domain containing linker protein 1)
- CLTC (clathrin heavy chain)
- CNOT1 (CCR4-NOT transcription complex subunit 1)
- CSTF1 (cleavage stimulation factor subunit 1)
- CSTF2 (cleavage stimulation factor subunit 2)
- CSTF2T (cleavage stimulation factor subunit 2 tau variant)
- CSTF3 (cleavage stimulation factor subunit 3)
- CYTH1 (cytohesin 1)
- CYTH3 (cytohesin 3)
- DARS1 (aspartyl-tRNA synthetase 1)
- DCD (dermcidin)
- DCP1A (decapping mRNA 1A)
- DDB1 (damage specific DNA binding protein 1)
- DDX17 (DEAD-box helicase 17)
- DDX39A (DExD-box helicase 39A)
- DDX5 (DEAD-box helicase 5)
- DOCK6 (dedicator of cytokinesis 6)
- DOCK7 (dedicator of cytokinesis 7)
- DOCK8 (dedicator of cytokinesis 8)
- DSG1 (desmoglein 1)
- EAPP (E2F associated phosphoprotein)
- EDC3 (enhancer of mRNA decapping 3)
- EEF1A1 (eukaryotic translation elongation factor 1 alpha 1)
- EEF1A2 (eukaryotic translation elongation factor 1 alpha 2)
- EFTUD2 (elongation factor Tu GTP binding domain containing 2)
- EIF4G1 (eukaryotic translation initiation factor 4 gamma 1)
- ELOC (elongin C)
- EPRS1 (glutamyl-prolyl-tRNA synthetase 1)
- FIS1 (fission, mitochondrial 1)
- FKBP15 (FKBP prolyl isomerase family member 15)
- FLNA (filamin A)
- FMNL1 (formin like 1)
- FMNL3 (formin like 3)
- GAPDH (glyceraldehyde-3-phosphate dehydrogenase)
- GCC2 (GRIP and coiled-coil domain containing 2)
- GEMIN5 (gem nuclear organelle associated protein 5)
- GOLPH3 (golgi phosphoprotein 3)
- GTF2I (general transcription factor IIi)
- H2BC10 (H2B clustered histone 10)
- HECTD3 (HECT domain E3 ubiquitin protein ligase 3)
- HNRNPA1 (heterogeneous nuclear ribonucleoprotein A1)
- HNRNPK (heterogeneous nuclear ribonucleoprotein K)
- HNRNPM (heterogeneous nuclear ribonucleoprotein M)
- HNRNPU (heterogeneous nuclear ribonucleoprotein U)
- HSP90AA1 (heat shock protein 90 alpha family class A member 1)
- HSP90AB1 (heat shock protein 90 alpha family class B member 1)
- HSPA1B (heat shock protein family A (Hsp70) member 1B)
- HSPA1L (heat shock protein family A (Hsp70) member 1 like)
- HSPA2 (heat shock protein family A (Hsp70) member 2)
- HSPA5 (heat shock protein family A (Hsp70) member 5)
- HSPA6 (heat shock protein family A (Hsp70) member 6)
- HSPA8 (heat shock protein family A (Hsp70) member 8)
- HSPB1 (heat shock protein family B (small) member 1)
- IARS1 (isoleucyl-tRNA synthetase 1)
- IQGAP1 (IQ motif containing GTPase activating protein 1)
- JMJD1C (jumonji domain containing 1C)
- KARS1 (lysyl-tRNA synthetase 1)
- KIF11 (kinesin family member 11)
- KIF5C (kinesin family member 5C)
- KNSTRN (kinetochore localized astrin (SPAG5) binding protein)
- LACRT (lacritin)
- LARS1 (leucyl-tRNA synthetase 1)
- LDHA (lactate dehydrogenase A)
- LMNA (lamin A/C)
- LRCH1 (leucine rich repeats and calponin homology domain containing 1)
- LTF (lactotransferrin)
- LYZ (lysozyme)
- MAD1L1 (mitotic arrest deficient 1 like 1)
- MAP7 (microtubule associated protein 7)
- MARS1 (methionyl-tRNA synthetase 1)
- MAST4 (microtubule associated serine/threonine kinase family member 4)
- MATR3 (matrin 3)
- NUMA1 (nuclear mitotic apparatus protein 1)
- PATL1 (PAT1 homolog 1, processing body mRNA decay factor)
- PCBP1 (poly(rC) binding protein 1)
- PCBP2 (poly(rC) binding protein 2)
- PDCD10 (programmed cell death 10)
- PDCD6IP (programmed cell death 6 interacting protein)
- PER2 (period circadian regulator 2)
- PFKP (phosphofructokinase, platelet)
- PHACTR2 (phosphatase and actin regulator 2)
- PIK3C3 (phosphatidylinositol 3-kinase catalytic subunit type 3)
- PIK3R4 (phosphoinositide-3-kinase regulatory subunit 4)
- PLOD2 (procollagen-lysine,2-oxoglutarate 5-dioxygenase 2)
- POLDIP3 (DNA polymerase delta interacting protein 3)
- PPP1R26 (protein phosphatase 1 regulatory subunit 26)
- PRB3 (proline rich protein BstNI subfamily 3)
- PRDX1 (peroxiredoxin 1)
- PRPF8 (pre-mRNA processing factor 8)
- PRR4 (proline rich 4)
- PSME3 (proteasome activator subunit 3)
- PUM1 (pumilio RNA binding family member 1)
- RARS1 (arginyl-tRNA synthetase 1)
- RFC2 (replication factor C subunit 2)
- RPL11 (ribosomal protein L11)
- RPS3 (ribosomal protein S3)
- RUVBL1 (RuvB like AAA ATPase 1)
- RUVBL2 (RuvB like AAA ATPase 2)
- SEC16A (SEC16 homolog A, endoplasmic reticulum export factor)
- SLC6A6 (solute carrier family 6 member 6)
- SMAD7 (SMAD family member 7)
- SNRNP200 (small nuclear ribonucleoprotein U5 subunit 200)
- SPACA7 (sperm acrosome associated 7)
- SPDL1 (spindle apparatus coiled-coil protein 1)
- TARDBP (TAR DNA binding protein)
- TOP2A (DNA topoisomerase II alpha)
- TRIM21 (tripartite motif containing 21)
- TRIM47 (tripartite motif containing 47)
- TSSC4 (tumor suppressing subtransferable candidate 4)
- TUBA1C (tubulin alpha 1c)
- TUBA3E (tubulin alpha 3e)
- TUBB (tubulin beta class I)
- TUBB2A (tubulin beta 2A class IIa)
- TUBB3 (tubulin beta 3 class III)
- TUBB4B (tubulin beta 4B class IVb)
- TUBB6 (tubulin beta 6 class V)
- TUBB7P (tubulin beta 7 pseudogene)
- UBA52 (ubiquitin A-52 residue ribosomal protein fusion product 1)
- UBR5 (ubiquitin protein ligase E3 component n-recognin 5)
- VIM (vimentin)
- WDCP (WD repeat and coiled coil containing)
